Organism: Homo sapiens
Source: Harmonizome dataset DisGeNET Gene-Disease Associations
Set type: disease
Association: gene-disease associations curated from genetic association studies
Measurement: genetic association by data aggregation from genome-wide association and other genetic association studies

Genes (41):
- ALB (albumin)
- ANP32B (acidic nuclear phosphoprotein 32 family member B)
- APOA1 (apolipoprotein A1)
- AQP4 (aquaporin 4)
- C3 (complement C3)
- CHI3L1 (chitinase 3 like 1)
- CNTNAP2 (contactin associated protein 2)
- CRP (C-reactive protein)
- CSF1 (colony stimulating factor 1)
- CSF2 (colony stimulating factor 2)
- CSF3 (colony stimulating factor 3)
- CST3 (cystatin C)
- CXCL13 (C-X-C motif chemokine ligand 13)
- DPM2 (dolichyl-phosphate mannosyltransferase subunit 2, regulatory)
- ENO2 (enolase 2)
- GRIN1 (glutamate ionotropic receptor NMDA type subunit 1)
- GRIN2B (glutamate ionotropic receptor NMDA type subunit 2B)
- HLA-DQA1 (major histocompatibility complex, class II, DQ alpha 1)
- HLA-DRB1 (major histocompatibility complex, class II, DR beta 1)
- HMGB1 (high mobility group box 1)
- IFNG (interferon gamma)
- IL10 (interleukin 10)
- IL17A (interleukin 17A)
- IL6 (interleukin 6)
- LAMC2 (laminin subunit gamma 2)
- LGI1 (leucine rich glioma inactivated 1)
- MOG (myelin oligodendrocyte glycoprotein)
- NLRP3 (NLR family pyrin domain containing 3)
- POMC (proopiomelanocortin)
- PRODH (proline dehydrogenase 1)
- RALGPS1 (Ral GEF with PH domain and SH3 binding motif 1)
- RBM45 (RNA binding motif protein 45)
- S100B (S100 calcium binding protein B)
- SELL (selectin L)
- SHANK3 (SH3 and multiple ankyrin repeat domains 3)
- SMUG1 (single-strand-selective monofunctional uracil-DNA glycosylase 1)
- SPP1 (secreted phosphoprotein 1)
- TAF1 (TATA-box binding protein associated factor 1)
- TNF (tumor necrosis factor)
- TNFSF13 (TNF superfamily member 13)
- TNFSF13B (TNF superfamily member 13b)

Gene set: Anti-N-Methyl-D-Aspartate Receptor Encephalitis
Link: https://www.disgenet.org/browser/0/1/0/C2986717
